NFE2L2 (NFE2 like bZIP transcription factor 2)
Homo sapiens, ChEA3 tissue library, innate immunity

Content: genes co-expressed with the factor in samples of this tissue

Co-expressed genes (300):
ARL8B, PSEN1, IRAK2, USP12, ABI1, AMPD3, ATP13A3, WTAP, DRAM1, SLC11A2, SRC, ACSL1, PPTC7, ANXA5, SUSD6, SNX9, PDE4DIP, GPR137B, PTGER2, LACTB, RFFL, RNF185, SAMTOR, CD44, TNFAIP8,
RP11-443P15.2, ELOVL7, FAM107B, MCTP1, SAV1, SGPP2, SOD2, GCLM, PIK3R5, LRP12, SGTB, ZNF267, FNIP2, DOCK4, COQ10B, RAB5A, RABGEF1, ZC3H12A, TRAF3, STX11, GORAB, LITAF, CSGALNACT2, ELL2, CH17-472G23.4,
KANK1, MTF1, TMEM185B, BACH1, KMO, B4GALT1, TJP2, DNAJB6, SDCBP, CANT1, ACSL5, DYNLT3, ETS2, RHEB, PRKAG2, TNFAIP2, TICAM1, NFKB2, ICAM1, B4GALT5, GSAP, PLEKHM2, CCNYL1, PCGF5, MB21D2,
TP53BP2, PLK3, CYP1B1, KLF9, MGAT2, INSIG1, AC010980.2, NFKBIA, YRDC, ABCC1, TLNRD1, SLC41A2, PSTPIP2, SRXN1, LRCH1, MOB3C, WI2-1896O14.1, UBE2D1, NFKB1, SERPINB8, ZC3H12C, SQOR, UBLCP1, ATP6V1B2, LRRFIP2,
TANK, PTPN1, NINJ1, TNIP2, NBPF19, MAP2K3, TFEC, NAMPT, TNFAIP3, LCP2, E2F6, SBNO2, STX3, DNAJC25-GNG10, PPP3CC, HIVEP1, NRP2, PIM3, TBK1, PNRC1, TMEM123, HIVEP2, STK17A, RP11-611O2.3, ARHGAP31,
VPS26A, MAFK, GLA, CC2D1B, SPPL2A, ZNFX1, FNDC3B, CEBPB, STK40, ABL2, IPPK, ANKLE2, ADORA2A, ELF4, RIPK2, DLST, CXCL8, CCR5, E2F3, IL4R, ATF3, MFHAS1, ARHGEF10L, PAPSS2, RHBDF2,
UBE2Z, SDC4, SQSTM1, RAP2C, HS3ST3B1, LYN, RBBP8, SERPINB2, ZDHHC5, OTUD4, SGMS2, TGIF1, IFNAR2, EIF1B, MMP19, EPG5, RELA, CTBS, RP11-111K18.1, TIPARP, EREG, PDE8A, SOCS3, NFKBIZ, SMIM3,
MAFG, SLC43A3, DYRK3, ARFGAP3, PALM2AKAP2, IER3, TENT2, AC006449.1, AC006449.2, FLVCR2, FKRP, MORC3, PIK3AP1, SLC16A6, DAGLA, FMO4, EMILIN2, MAMLD1, N4BP1, PLAUR, FTL, FBXL12, SLC35B3, DDX60L, RAB1A,
SLC26A2, LHFPL2, ELK1, UXS1, IL6R, ATP2C1, RP2, RHOU, DSE, MTRF1L, PTPN12, CDKN1A, AC013461.1, PIM1, SIRPA, CHUK, GSDME, TRPA1, ARHGEF11, PPP4R1L, SLC2A6, BTBD19, TDP2, CYTH1, ATP2B1,
FUT4, PFKFB3, DNAJB9, TLR2, P2RX7, MAP3K8, DAPK1, STK26, NBPF8, ACVR1, RIPK1, LAMTOR3, C8orf76, RAB35, RBM47, CASP4, ADGRE2, VPS37C, PATL1, KYNU, KLHL21, CLIC4, CCL4, MED17, GCH1,
NUMB, HBP1, STARD8, ZFYVE28, CYLD, RNF19B, NRBF2, PITPNA, PPP1R15B, PDGFB, NAB1, EOGT, PPP1R18, OSGIN2, ZNF746, ANXA1, GOLT1B, PIK3CB, ZBTB22, PRNP, ZNF410, OLR1, GRAMD1A, FLCN, TRAF1,
ZDHHC6, KDM7A, MSANTD3, NCR3LG1, NPC1, SMURF1, BTN2A1, PDCD10, DERL1, CCRL2, SCML1, FICD, SLC9A8, DNAJB5, RUNX1, F8, SLC43A2, SNN, MGLL, EXOC8, EHD1, NDEL1, SMAD7, MSC, PHAF1
